# NADH dehydrogenase complex

Organism: Canis lupus familiaris
Source: Gene Ontology annotations
Aspect: cellular component
Evidence codes: IEA electronic annotation

An integral membrane complex that possesses NADH oxidoreductase activity. The complex is one of the components of the electron transport chain. It catalyzes the transfer of a pair of electrons from NADH to a quinone.

Genes annotated directly (2):
- ND4L (NADH dehydrogenase subunit 4L): part of, IEA
- ND3 (NADH dehydrogenase subunit 3): part of, IEA

Further genes annotated to more specific terms (56):
A0A8I3MKF7 A0A8I3MMT1 A0A8I3MUX8 A0A8I3N6B7 A0A8I3NCN2 A0A8I3NJN4 A0A8I3NKZ9 A0A8I3NU45 A0A8I3NVJ4 A0A8I3P0U7 A0A8I3P890 A0A8I3PF81 A0A8I3Q3I7 A0A8I3RTM4 A0A8I3RUB0 A0A8I3S710 LOC119872525 ND1 ND2 ND4 ND5 NDUFA1 NDUFA10 NDUFA11 NDUFA12
NDUFA13 NDUFA2 NDUFA3 NDUFA5 NDUFA6 NDUFA7 NDUFA8 NDUFA9 NDUFAB1 NDUFAF2 NDUFB1 NDUFB10 NDUFB2 NDUFB3 NDUFB4 NDUFB5 NDUFB6 NDUFB7 NDUFB8 NDUFB9 NDUFC1 NDUFS1 NDUFS2 NDUFS3 NDUFS4
NDUFS5 NDUFS6 NDUFS7 NDUFS8 NDUFV1 NDUFV2

Identifier: GO:0030964
Parent terms: is a membrane protein complex; is a oxidoreductase complex
Child terms with annotated genes: respiratory chain complex I (58)
